ZNF33B (zinc finger protein 33B)
Homo sapiens, ChEA3, ARCHS4 co-expression library

Content: the 300 genes whose expression follows the factor's most closely across public RNA-seq samples

Co-expressed genes (300):
CLCP2, SDF4, N4BP2L2, YKT6, RHOC, TFE3, PLEKHM2, ACBD3, NACC1, SZRD1, GRINA, TPD52L2, RAB5C, WDR1, AKAP9, NUCB1, ENAH, CLPTM1, PKM, ZNF793, GNB2, ARHGDIA, TUBB6, U2AF2, PRKACA,
ZNF626, LAMP1, BSG, NELFB, TMED9, SEC61A1, P4HB, CHMP4B, TSPAN4, CNOT7, MDM4, FLII, MARCHF6, NIBAN2, LRRC59, MYO1C, EFHC1, CENPB, INPPL1, NFE2L1, ZNF33A, SLC4A2, AKT1S1, TTC3, UPF1,
ERF, GANAB, EIF4G1, MAP7D1, SH3GL1, CD81, ALG10B, ATXN7L3, SLC12A4, PLOD1, RAB35, ADRM1, INF2, PLOD3, TNRC6B, GRN, DVL1, RAB1B, CAPNS1, DAPK3, PRKCSH, NDST1, CARM1, PNPLA6, SLC16A3,
KIF1C, ZYX, SCAF1, LASP1, TRIP10, BMS1P1, TIMP2, TRAF7, SIRPA, MINK1, TLN1, ACTN1, KLF16, ZNF334, PAN3, CAVIN1, FLNA, PPP1R9B, IRAK1, MRPL42, MAP1B, MGAT4B, SERPINH1, PSMD3, PTPA,
TAOK2, CTDNEP1, INTS1, ST18, CEBPB, CLUH, BAZ2B, MYH9, RNH1, ZNF124, ZNF598, GNAI2, SURF4, LCOR, ANKRD36, CIC, MAP2K2, TPM4, PRPF19, RER1, SLC39A7, FAM227A, ATAD3A, PDLIM7, CXADR,
RPS6KA4, OLA1P3, TBC1D32, PIP5K1C, MOGS, PTPN23, ANKRD52, TCF23, ARFGAP1, CRTAP, TMEM259, TEX9, ANXA5, ZNF431, SANBR, SORBS3, BAG6, PSAP, ZNF774, MMP14, ACTN4, PHIP, AP2M1, PSMD2, N4BP2,
PCMTD1, MAP4, OGFR, ZNF814, SBNO2, WIPF3, APH1A, RAPGEF1, FAM221A, ZNF891, FNBP1L, ALDOA, ZBTB8B, ELK1, LGALS1, ZNF37BP, MPV17L, RUFY2, CLCN7, RRAS, TRAPPC2, PPIP5K2, KANSL1L, CHPF2, SYDE1,
PDS5B, LMF2, SH3BP5L, TIA1, GIPC1, ZNF518A, HNRNPH1, SART1, ODF2L, SPATA6L, VARS1, AKT1, PPP6R1, ZNF865, ZNF292, ZNF662, SCYL1, ABL1, ETNK1, CD151, NCLN, PES1, UBE2M, RANGAP1, ZNF713,
SLC52A2, ZNF84, PPP1R14B, CKAP4, IFT38, LZTS2, MYO9B, PRRC2A, TNFRSF12A, LONP1, CLTB, TMEM213, RPL3P2, TMEM184B, PFKL, RO60, PPIF, TMEM68, PTEN, ARID1B, SSBP2, LYRM7, ITGB5, ARGLU1, PPP1R12C,
HNRNPUL2-BSCL2, ZKSCAN1, ZNF197, LAMB2, NECTIN2, FAM117B, SNX8, ZNF382, S100PBP, SHC1, FBRS, AEBP2, CAPZB, STUB1, SLC27A4, SHE, ZDHHC5, MGAT1, DDX5, MRC2, LMNB2, ZNF667, ISY1-RAB43, FURIN, ZBTB37,
CCDC90B, WNK3, ZNF529, CDC42EP1, PXDC1, SUPT6H, HDGF, SBF1, LRP10, ZNF195, MFN2, KIR3DX1, GNB1, ZNF737, DNAJC5, CFL1, GAA, NREP, SMG5, SKI, LRP1, CDC42BPB, SLX4IP, USP5, ARHGEF2,
CEP126, PLCB3, AP2A1, ICA1L, TLK1, GALNT2, EFCAB6, ZDHHC15, DAAM1, GNA12, GUSBP2, AP1B1, TIGD1, PHC2, ANXA6, ZNF587, ATRX, FKBP10, STRBP, GTF2IRD2, FBXL20, SPEF2, CFAP69, NACC2, HDLBP
